abnormal cortical plate morphology
Mus musculus (genes given as human orthologs), Harmonizome dataset MPO Gene-Phenotype Associations

any structural anomaly of the outer neural tube region in which post-mitotic neuroblasts migrate along radial glia to form the adult cortical layers (Mammalian Phenotype Ontology, MP_0008439)

Link: http://www.informatics.jax.org/searches/Phat.cgi?id=MP:0008439
Set type: phenotype
Association: gene-phenotype associations from phenotyping studies of knockout mice
Measurement: association by various assays depending on phenotype

Genes (19):
TP53BP2, TUBB2B, FBXO45, CDK5R1, IL6ST, CDK5, KAT6B, PSEN1, MCPH1, LMNB2, TOP2B, XRCC2, LAMC1, LEP, LHX2, ITGA6, PAX6, ARX, MAPK8IP3
